Gene list: BL6494 (ESCO2)
Species: Homo sapiens
Database: Harmonizome dataset NURSA Protein Complexes
Set type: protein complex
Association: protein-protein complex associations by identification of protein in complex recovered using IP-MS
Measurement: protein complex by immuno-precipitation followed by mass spectrometry

Genes (288):
ACTB, ACTC1, ACTL6A, AHNAK, AIFM3, ALDOA, ALYREF, ANKHD1-EIF4EBP3, ARHGEF2, ARID2, ASH2L, ATAD5, ATXN7, C19orf47, CAPZA1, CCAR2, CCDC6, CCT2, CCT3, CCT4, CCT8, CDC5L, CDK12, CEP20, CHKA,
CKAP5, CNOT1, CNOT3, COPZ1, DARS1, DDB1, DDX17, DDX21, DDX31, DDX3Y, DDX46, DDX5, DDX50, DDX52, DHX15, DIDO1, DKC1, DNAJA1, DNAJC9, DNM2, DNTTIP1, DSG1, DSP, EBNA1BP2, EEF1A1,
EEF1A2, EEF1D, EEF1G, EFTUD2, EIF4A2, EIF4A3, EIF4B, ELAC2, ELOA, ELOC, ENO1, ESCO2, EXOSC10, EXOSC3, EXOSC6, EXOSC8, EXOSC9, FIP1L1, G3BP1, GOLGA4, GTF2I, GTF3C1, GTF3C2, GTF3C3, GTF3C4,
GTF3C5, GTSE1, H1-10, H1-3, H2AC8, H2BC10, H4C16, HCFC1, HDAC1, HDAC2, HIRA, HLTF, HNRNPA1, HNRNPA3, HNRNPAB, HNRNPC, HNRNPD, HNRNPF, HNRNPK, HNRNPLL, HNRNPM, HNRNPR, HNRNPU, HRNR, HSP90AA1,
HSP90AB1, HSP90B1, HSPA12B, HSPA1B, HSPA1L, HSPA5, HSPA6, HSPA8, HSPA9, HSPB1, HSPD1, IGFBP3, ILF2, IMPDH1, IMPDH2, KARS1, KDM1A, KIF23, KIF4A, KIF4B, KPNA1, KPNA6, KPNB1, LAS1L, LMNA,
MAGED2, MAP2K2, MAPRE1, MATR3, MDC1, MDN1, MED13, MED17, MEF2D, MKI67, MRE11, MTCL1, MYO18B, NACC2, NAT10, NBN, NCOR1, NHERF1, NHP2, NOLC1, NOP56, NOP9, NPM1, NUCLEOLIN, NUMA1,
NUP54, PABPC1, PARN, PARP1, PCBP1, PCBP2, PCMT1, PJA2, PNO1, POLDIP3, POLR1G, PPFIA3, PPP1CA, PPP1CB, PPP1CC, PPP1R8, PPP2CA, PRKDC, PRPF8, PUF60, PWP2, RAB3GAP1, RAB3GAP2, RACGAP1, RANBP2,
RAVER1, RBM10, RBM15, RBM25, RBM39, RBM4, RBMXL1, RFC2, RFC3, RFC4, RFC5, RIF1, RIPK1, RPA1, RPA2, RPA3, RPL10, RPL11, RPL12, RPL13, RPL13A, RPL15, RPL17P39, RPL18, RPL19,
RPL21, RPL23A, RPL24, RPL27, RPL28, RPL29, RPL34, RPL37A, RPL4, RPL5, RPL6, RPL7, RPL7A, RPL8, RPL9, RPLP0, RPLP1, RPLP2, RPS27A, RPS3, RPS4X, RPS6, RPS7, RPS8, RUVBL2,
RXRB, S100A9, SART1, SDE2, SEC16A, SEPTIN2, SEPTIN7, SEPTIN9, SF3B3, SLAIN2, SLTM, SMARCA4, SMARCC2, SNRNP200, SNRPA, SNRPA1, SNRPD1, SP1, SPTAN1, SPTBN1, SRP14, SRSF11, SUPT16H, SUPT20H, SUPT7L,
TADA1, TAF10, TAF5L, TAF6L, TAF9, TARDBP, TBL1XR1, TBL1Y, TBL3, TCOF1, TMPO, TOP1, TOP2A, TOP2B, TPR, TRIM21, TRIM28, TRIP13, TRRAP, TUBA1B, TUBA3E, TUBA4A, TUBAL3, TUBB, TUBB4B,
U2AF1, U2AF2, UBR5, VIM, VIRMA, WDR36, WDR81, WDR82, WDR91, XPO1, XRCC6, YWHAG, ZNF496
